GO term: L-lysine biosynthetic process
Species: Arabidopsis thaliana
Database: Gene Ontology annotations
Description: The chemical reactions and pathways resulting in the formation of L-lysine, 2,6-diaminohexanoic acid.
Identifier: GO:0009085
Synonyms: lysine anabolism; lysine biosynthesis; lysine formation; lysine synthesis
Parent terms: is a aspartate family amino acid biosynthetic process
Aspect: biological process
Evidence codes: IBA biological aspect of ancestor; IDA direct assay; IEA electronic annotation; ISS sequence or structural similarity

Genes annotated directly (5):
- AK-HSDH I (aspartate kinase-homoserine dehydrogenase i): involved in, IDA PMID:16216875
- AK-HSDH II (aspartate kinase-homoserine dehydrogenase ii): involved in, ISS
- AT3G14390 (Pyridoxal-dependent decarboxylase family protein): involved in, IEA; IBA
- AT3G53580 (diaminopimelate epimerase family protein): involved in, IEA; IBA
- AT5G11880 (Pyridoxal-dependent decarboxylase family protein): involved in, IEA; IBA

Genes annotated directly: involved in, IEA (6):
AT1G14810, AT2G44040, AT3G59890, CRR1, DHDPS1, DHDPS2
